Organism: Drosophila melanogaster
Source: FlyEnrichr library GO Biological Process GeneRIF Predicted zscore
Set type: genes predicted for the term from their co-expression with genes already linked to it

Genes (29):
- Nup154 (Nucleoporin 154kD)
- Dcr-1 (Dicer-1)
- Pak3 (Pak3)
- Vang (Van Gogh)
- Nup214 (Nucleoporin 214kD)
- pds5 (precocious dissociation of sisters 5)
- Klp61F (Kinesin-like protein at 61F)
- Rip11 (Rab11 interacting protein)
- Sym (Symplekin)
- AGO2 (Argonaute 2)
- rod (rough deal)
- Spc105R (Spc105-related)
- PolH (DNA polymerase eta)
- emb (embargoed)
- Map205 (Microtubule-associated protein 205)
- mop (myopic)
- cnk (connector enhancer of ksr)
- cmet (CENP-meta)
- pav (pavarotti)
- krimp (krimper)
- vimar (visceral mesodermal armadillo-repeats)
- step (steppke)
- SMC1 (Structural maintenance of chromosomes 1)
- Akt (Akt kinase)
- mei-41 (meiotic 41)
- dos (daughter of sevenless)
- Ge-1 (Ge-1)
- scra (scraps)
- Pi3K92E (Phosphatidylinositol 3-kinase 92E)

Gene list: cortical cytoskeleton organization (GO:0030865)
